Organism: Danio rerio
Source: FishEnrichr library GO Biological Process 2018
Set type: genes annotated to a Gene Ontology biological process

Genes (25):
golga7, golga7ba, golga7bb, zdhhc1, zdhhc12a, zdhhc12b, zdhhc14, zdhhc15a, zdhhc15b, zdhhc18b, zdhhc2, zdhhc20a, zdhhc20b, zdhhc21, zdhhc22, zdhhc23a, zdhhc23b, zdhhc24, zdhhc3a, zdhhc3b, zdhhc4, zdhhc6, zdhhc7, zdhhc9, zgc:77880

Gene set: peptidyl-L-cysteine S-palmitoylation (GO:0018230)
